GO term: cell migration involved in heart development
Species: Rattus norvegicus
Database: Gene Ontology annotations
Description: The orderly movement of a cell from one site to another that will contribute to the progression of the heart over time, from its initial formation, to the mature organ.
Identifier: GO:0060973
Parent terms: is a cell migration; part of heart development
Child terms with annotated genes: cardiac neural crest cell migration involved in outflow tract morphogenesis (7); cell migration involved in endocardial cushion formation (4); cell migration to the midline involved in heart development (1); proepicardium cell migration involved in pericardium morphogenesis (1); cell migration involved in heart formation (2); cell migration involved in coronary vasculogenesis (2); cell migration involved in coronary angiogenesis (1)
Aspect: biological process
Evidence codes: ISO sequence orthology

Genes annotated directly (2):
- Ndrg4 (NDRG family member 4): involved in, ISO
- Popdc1 (popeye domain cAMP effector 1): involved in, ISO

Further genes annotated to more specific terms (16):
- Mir1 (microRNA 1)
- Twist1 (twist family bHLH transcription factor 1)
- Pdgfrb (platelet derived growth factor receptor beta)
- Snai2 (snail family transcriptional repressor 2)
- Edn1 (endothelin 1)
- Ednra (endothelin receptor type A)
- Mesp1 (mesoderm posterior bHLH transcription factor 1)
- Folr1 (folate receptor alpha)
- Flrt3 (fibronectin leucine rich transmembrane protein 3)
- Notch1 (notch receptor 1)
- Cdc42 (cell division cycle 42)
- Hand2 (heart and neural crest derivatives expressed 2)
- Dchs1 (dachsous cadherin-related 1)
- Pitx2 (paired-like homeodomain 2)
- Mir1a-1 (microRNA 1a-1)
- Eng (endoglin)
